Organism: Homo sapiens
Source: DSigDB
Evidence: PubChem bioassay activity

Targets (8):
- EHMT2 (euchromatic histone lysine methyltransferase 2): Potency 3.5481 uM
- GSTO1 (glutathione S-transferase omega 1)
- HCRTR1 (hypocretin receptor 1)
- DRD3 (dopamine receptor D3)
- EYA2 (EYA transcriptional coactivator and phosphatase 2): Potency 16.9469 uM
- HSP90AA1 (heat shock protein 90 alpha family class A member 1): IC50 9.234 uM
- CASP3 (caspase 3): EC50 7.894 uM
- NFE2L2 (NFE2 like bZIP transcription factor 2): Ratio Potency (uM) 11.4349 uM; Potency 14.9589 uM

Compound: Diacerein
